# PMC9545041-PCMR-35-517-s005.xlsx-WGCNA modules-Down Turquoise

Organism: Homo sapiens
Source: Enrichr library Rummagene signatures
Set type: gene sets mined from supplementary tables of open-access papers
Resource: https://rummagene.com/

Labelled down (369):
FLI1 HBEGF TRPS1 BASP1 CNKSR1 ASS1 IL1B PLEK2 SDR42E1 DDAH1 TGFB2 SFN TRERF1 TUBA1A TESK1 PIM1 TNFRSF10B BCL10 TFE3 RELB SYT12 AGRN ALS2CL PDLIM2 CFB
SECTM1 PSD4 ALDH3A1 TNFAIP2 PRR16 INHBA PEAR1 EGFR LAMA3 DLG3 REC8 IL1A CYP4F2 OCIAD2 SAA1 MT1X S100A8 INAVA NFKBIA PID1 TRIML2 FBLIM1 AP1M2 PDGFC SPARC
LARP6 FGF11 SEC61B UNC5B RAET1E TMEM40 BCAT1 GPT2 B3GNT3 PITPNM3 IRF7 ETS2 PALM2AKAP2 ARL6IP6 SHB NECTIN4 LAMC2 SLPI CXCL1 SEMA4B PTGES EREG AKIRIN2 AKR1C4 TET3
RASSF7 HOMER3 G0S2 FTSJ1 ENG EPB41L2 STC2 ARL4D LRP10 MEF2B NRARP LCN2 TMC7 NECTIN1 RBP1 NRG1 TMEM184A ULBP2 EPGN PNPLA2 CYP27B1 THYN1 IL15RA ETV1 FAM131C
F2RL1 PSD3 TIMP4 IL33R ANKRD29 CDCP1 KCNN3 CDRT4 MT2A CYSRT1 TUBA4A KRT7 RHOD B4GALT1 GRB7 TINAGL1 TNFRSF10D TMEM156 PRICKLE1 PKP3 WNT7B ADAP1 FERMT1 SLC38A1 DSG3
OSCAR SPAG4 SIPA1L1 CD274 KRT16 CASK KRT15 ALOX5AP FUT1 BTC SLC1A3 RAET1G MBD2 TPBG OTUD5 KLC3 IL18 FAM241A CSF3 BCAM SH3RF2 PPP1R13L ZC3H12A KLF4 CSF2
SERINC2 TNFRSF10C KRT6C NUAK2 SAA2 PHEX LYPD6B HAS3 CHMP4C CLDN4 GATA6 INHBE KCNK1 MAPK13 NGF HCLS1 LRRC49 MICAL2 FOXE1 AGPAT4 AKTIP WDR45 PIP5KL1 DENND3 CARS1
BMP2 IL11 AMPD3 LAMB3 SLC6A9 SCN2A THBD TMEM154 IL20RB IL4R SAMD12 CDKN2A SYBU JUP NRGN PITPNM1 ST14 FGFR2 SLC44A5 PMAIP1 IL13RA2 ARL4C GLIS2 ATF3 EDN1
PAPPA AKR1C2 CORO2A ADAM8 CYP4F11 APBB2 SIX4 AIG1 CYP4F12 R3HCC1 BNC1 TNFRSF25 MXD1 CRIP1 CXCL2 LEPR OSBP2 PRSS3 GALNT10 FOXD1 DLL1 CDKN2C TNFRSF9 TBC1D2 TACC2
PLEKHG5 PORCN LRRC8A MED10 SYT7 GFPT2 RIN2 RAB27B SQOR PPP4R4 CEACAM19 ANO1 DLG5 VEGFC CHST15 CCBE1 SLC25A37 SOX7 H1-10 TSPAN5 PPP2R5B SMOX COL4A5 DLK2 NTN4
CDC42EP2 EHF FBXW4 KRT6A PRSS3P2 TSLP ELAVL2 KLF5 SOX15 KLF7 NCF2 KRT18 SUSD2 MMP10 KRT14 FEZ1 TSPAN2 NHS CYP2S1 AMIGO2 MMP19 ZCCHC24 KRT6B F3 S100A14
IL6 LTBP2 ADCY7 TNFSF10 DSC2 PKP2 SLC16A2 XDH EPB41L4B ATP8B1 EFNB1 ABCC3 LMO4 POGLUT3 CFAP251 RAB3B HRH1 PRSS1 CARD10 NEXN KRT80 ARTN CCL20 PRSS2 SLC22A4
KRT17 RAET1L COL17A1 ITGB4 EPHA1 MDFI PHLDB2 SPINT2 TNRC18 PITX1 PTGS2 AKR1B15 COL7A1 S100A2 EPCAM BDKRB2 MAST4 PTHLH ULBP3 PLAU LAMA5 FGFBP1 PTGER4 PLEKHN1 ZNF185
GPX2 ABI3BP MAL2 CXCL3 TMC4 CSTA FAM110A EPHB2 IRF1 TIMM17B AGR2 S100A9 ST6GALNAC5 PCNX2 HOXD10 TMEM42 ULBP1 B3GNT5 PROM2 RIN1 IFNE KIAA1217 SYTL1 CHIC2 IRAK2
C3 HINT2 IRF6 SNCG PSORS1C2 COL4A6 RFFL AKR1C3 BORCS8-MEF2B AKR1B10 TACSTD2 DPF3 TNFRSF10A AKR1C1 PPL CDKN2B KRT5 TP63 FHL1

Study: PMC9545041
